# axon choice point recognition

Organism: Macaca mulatta
Source: Gene Ontology annotations
Aspect: biological process
Evidence codes: IBA biological aspect of ancestor

The recognition of molecules at a choice point by an axon growth cone; at a choice point the growth cone determines the direction of its future growth.

Genes annotated directly (1):
- GAP43 (growth associated protein 43): involved in, IBA

Further genes annotated to more specific terms (3):
- ROBO3 (roundabout guidance receptor 3)
- ROBO2 (roundabout guidance receptor 2)
- ROBO1 (roundabout guidance receptor 1)

Identifier: GO:0016198
Parent terms: is a neuron recognition; part of axon guidance
Child terms with annotated genes: axon midline choice point recognition (3)
